Mouth_Tsai04_29genes
Homo sapiens, GeneSigDB

Table 2 List of 29 genes with decreased expression in oral cancer specimens

Tissue: Mouth
Study organism: Human
Platform: Custom cDNA Array
Source paper: PMID 14969821, Table21

Genes (14):
CCL14, CD34, CYP3A5, GADD45A, IGFBP5, KRT1, MAPT, MDM2, PCSK2, PDK2, PHKB, RBKS, RHCE, TIMP3
